Organism: Homo sapiens
Source: Probes & Drugs

Targets (9):
- HDAC7 (histone deacetylase 7): biochemical pActivity 5.55
- HDAC3 (histone deacetylase 3): biochemical pActivity 8.7
- HDAC8 (histone deacetylase 8): biochemical pActivity 6.64
- HDAC4 (histone deacetylase 4): biochemical pActivity 6.43
- HDAC2 (histone deacetylase 2): biochemical pActivity 8.7
- HDAC5 (histone deacetylase 5): biochemical pActivity 7.04
- HDAC6 (histone deacetylase 6): biochemical pActivity 8.7
- HDAC9 (histone deacetylase 9): biochemical pActivity 5.57
- HDAC1 (histone deacetylase 1): biochemical pActivity 9.0

Compound: LBH589
